PD227373
Homo sapiens, Probes & Drugs

Targets (5):
- IMPA1 (inositol monophosphatase 1): biochemical pActivity 5.0
- FTL (ferritin light chain): biochemical pActivity 5.2
- AMPC: biochemical pActivity 4.05
- RXFP1 (relaxin family peptide receptor 1): biochemical pActivity 4.8
- ALDH1A1 (aldehyde dehydrogenase 1 family member A1): biochemical pActivity 4.65
